atrial standstill 2
Rattus norvegicus, Alliance of Genome Resources disease annotations

A heart conduction disease that is characterized by a transient or permanent absence of electrical and mechanical atrial activity and has material basis in homozygous mutation in the NPPA gene on chromosome 1p36.

Identifier: DOID:0080663
Synonyms: ATRST2
Parent terms: is a autosomal recessive disease; is a heart conduction disease; is a Atrial Dilation and Standstill
Evidence codes: IEA electronic annotation

Associated genes (1):
- Nppa (natriuretic peptide A): implicated via orthology, IEA based on NPPA (Hsa)
